negative regulation of protein import into nucleus
Sus scrofa, Gene Ontology annotations

Any process that stops, prevents, or reduces the frequency, rate or extent of the movement of proteins from the cytoplasm into the nucleus.

Identifier: GO:0042308
Synonyms: down regulation of protein import into nucleus; down-regulation of protein import into nucleus; downregulation of protein import into nucleus; negative regulation of protein import into cell nucleus; negative regulation of protein transport from cytoplasm to nucleus; negative regulation of protein-nucleus import
Parent terms: is a regulation of protein import into nucleus; is a negative regulation of nucleocytoplasmic transport; is a negative regulation of intracellular protein transport; is a negative regulation of protein localization to nucleus
Regulates: negatively regulates protein import into nucleus
Aspect: biological process
Evidence codes: IEA electronic annotation; ISS sequence or structural similarity

Genes annotated directly (1):
- APOD (apolipoprotein D): involved in, ISS

Genes annotated directly: involved in, IEA (4):
- RAB23 (RAB23, member RAS oncogene family)
- NFKBIA (NFKB inhibitor alpha)
- MDFIC (MyoD family inhibitor domain containing)
- FERMT1 (FERM domain containing kindlin 1)
